# visual learning

Organism: Canis lupus familiaris
Source: Gene Ontology annotations
Aspect: biological process
Evidence codes: IEA electronic annotation; ISS sequence or structural similarity

Any process in an organism in which a change in behavior of an individual occurs in response to repeated exposure to a visual cue.

Genes annotated directly (1):
- PLN (phospholamban): involved in, ISS; IEA

Genes annotated directly: involved in, IEA (6):
- NOG (noggin)
- TAFA2 (TAFA chemokine like family member 2)
- CHRNB2 (cholinergic receptor nicotinic beta 2 subunit)
- SYNPO (synaptopodin)
- CHRD (chordin)
- FOXB1 (forkhead box B1)

Identifier: GO:0008542
Parent terms: is a visual behavior; is a associative learning
